Disease: Neoplasm Metastasis
Species: Homo sapiens
Database: DisGeNET, curated associations
UMLS: C0027627
Class: Neoplastic Process

Associated genes (217):
- ANXA1 (annexin A1): score 0.60; CTD; 1 papers
- ERBB2: score 0.60; CTD; 1 papers
- CD82: score 0.60; CTD; 1 papers
- MMP2: score 0.60; CTD; 6 papers
- MMP9: score 0.60; CTD; 5 papers
- PTGS2: score 0.60; CTD; 2 papers
- TP53: score 0.60; CTD; 1 papers
- DHFR: score 0.55; CTD; 1 papers
- AHR: score 0.40; CTD; 1 papers
- ALK: score 0.40; CTD; 2 papers
- RHOC: score 0.40; CTD; 1 papers
- AXL: score 0.40; CTD; 1 papers
- BSG: score 0.40; CTD; 1 papers
- CAV1: score 0.40; CTD; 1 papers
- CD44: score 0.40; CTD; 1 papers
- CDH1: score 0.40; CTD; 2 papers
- CREB1: score 0.40; CTD; 1 papers
- CSF1R: score 0.40; CTD; 1 papers
- CSF3: score 0.40; CTD; 2 papers
- CTNNB1: score 0.40; CTD; 1 papers
- CYP19A1: score 0.40; CTD; 1 papers
- DAPK1: score 0.40; CTD; 1 papers
- TYMP: score 0.40; CTD; 1 papers
- EGF: score 0.40; CTD; 2 papers
- EGFR (epidermal growth factor receptor): score 0.40; CTD; 3 papers
- ERBB3: score 0.40; CTD; 1 papers
- ERCC1: score 0.40; CTD; 1 papers
- ESR1: score 0.40; CTD; 1 papers
- ETV4: score 0.40; CTD; 1 papers
- FLT1: score 0.40; CTD; 1 papers
- HGF: score 0.40; CTD; 1 papers
- HSP90AA1: score 0.40; CTD; 1 papers
- IGF1: score 0.40; CTD; 1 papers
- IL2: score 0.40; CTD; 1 papers
- IL6: score 0.40; CTD; 1 papers
- IL18: score 0.40; CTD; 1 papers
- ITGB1 (integrin subunit beta 1): score 0.40; CTD; 1 papers
- KRAS: score 0.40; CTD; 1 papers
- LCN2: score 0.40; CTD; 1 papers
- LGALS3: score 0.40; CTD; 1 papers
- MET: score 0.40; CTD; 2 papers
- MLH1: score 0.40; CTD; 1 papers
- MMP1: score 0.40; CTD; 4 papers
- MST1 (macrophage stimulating 1): score 0.40; CTD; 1 papers
- MYC: score 0.40; CTD; 1 papers
- NME1 (NME/NM23 nucleoside diphosphate kinase 1): score 0.40; CTD; 1 papers
- ROR1: score 0.40; CTD; 1 papers
- OSM: score 0.40; CTD; 1 papers
- ABCB1: score 0.40; CTD; 1 papers
- PIK3CA: score 0.40; CTD; 1 papers
- PLAU: score 0.40; CTD; 1 papers
- PLAUR: score 0.40; CTD; 1 papers
- MAPK1: score 0.40; CTD; 1 papers
- MAPK3: score 0.40; CTD; 1 papers
- PTEN (phosphatase and tensin homolog): score 0.40; CTD; 1 papers
- PXN (paxillin): score 0.40; CTD; 1 papers
- RAC1: score 0.40; CTD; 1 papers
- RPS6KA3: score 0.40; CTD; 1 papers
- S100A4: score 0.40; CTD; 2 papers
- CCL20: score 0.40; CTD; 1 papers
- CXCL12: score 0.40; CTD; 2 papers
- SNAI2: score 0.40; CTD; 1 papers
- SNAI1: score 0.40; CTD; 2 papers
- SOD2: score 0.40; CTD; 4 papers
- SP1: score 0.40; CTD; 1 papers
- SPP1: score 0.40; CTD; 1 papers
- STAT3: score 0.40; CTD; 2 papers
- TGFB1: score 0.40; CTD; 4 papers
- TGFBR2: score 0.40; CTD; 1 papers
- TLR4 (toll like receptor 4): score 0.40; CTD; 1 papers
- TNF: score 0.40; CTD; 2 papers
- TWIST1: score 0.40; CTD; 1 papers
- VEGFA: score 0.40; CTD; 3 papers
- EZR: score 0.40; CTD; 1 papers
- VIM: score 0.40; CTD; 1 papers
- CXCR4: score 0.40; CTD; 2 papers
- TFPI2: score 0.40; CTD; 1 papers
- RECK: score 0.40; CTD; 1 papers
- TP63: score 0.40; CTD; 1 papers
- TNFSF10: score 0.40; CTD; 1 papers
- GDF15: score 0.40; CTD; 1 papers
- NDRG1: score 0.40; CTD; 2 papers
- YAP1: score 0.40; CTD; 1 papers
- HPSE: score 0.40; CTD; 1 papers
- SIRT1: score 0.40; CTD; 1 papers
- BRMS1: score 0.40; CTD; 1 papers
- ANGPTL4: score 0.40; CTD; 1 papers
- LEF1: score 0.40; CTD; 1 papers
- ACKR3: score 0.40; CTD; 1 papers
- MTDH: score 0.40; CTD; 1 papers
- MALAT1: score 0.40; CTD; 2 papers
- MIR100: score 0.40; CTD; 1 papers
- MIR106A: score 0.40; CTD; 1 papers
- MIR125A: score 0.40; CTD; 1 papers
- MIR130B (microRNA 130b): score 0.40; CTD; 1 papers
- MIR155: score 0.40; CTD; 2 papers
- MIR19A: score 0.40; CTD; 1 papers
- MIR203A: score 0.40; CTD; 1 papers
- MIR205: score 0.40; CTD; 1 papers
- MIR221: score 0.40; CTD; 1 papers
- MIR222: score 0.40; CTD; 1 papers
- MIR224: score 0.40; CTD; 1 papers
- MIR30A: score 0.40; CTD; 1 papers
- MIR31: score 0.40; CTD; 1 papers
- MIR34C: score 0.40; CTD; 1 papers
- MIR96: score 0.40; CTD; 1 papers
- CAT: score 0.39; CTD; 3 papers
- CFL1: score 0.39; CTD; 1 papers
- SERPINB5 (serpin family B member 5): score 0.39; CTD; 1 papers
- PRNP: score 0.39; CTD; 1 papers
- STAT1: score 0.39; CTD; 1 papers
- TXN: score 0.39; CTD; 1 papers
- NCOA1 (nuclear receptor coactivator 1): score 0.39; CTD; 1 papers
- MIR370: score 0.39; CTD; 1 papers
- CDH2: score 0.38; CTD; 1 papers
- EIF1AX: score 0.38; CTD; 1 papers
- FGF13: score 0.38; CTD; 1 papers
- MMP10: score 0.38; CTD; 1 papers
- PROX1 (prospero homeobox 1): score 0.38; CTD; 1 papers
- GAB2: score 0.38; CTD; 1 papers
- SLC39A6: score 0.38; CTD; 1 papers
- MIR197: score 0.38; CTD; 1 papers
- MIR99A: score 0.38; CTD; 1 papers
- MIR503: score 0.38; CTD; 1 papers
- CLIC1: score 0.37; CTD; 1 papers
- CCN4: score 0.37; CTD; 1 papers
- MIR34B: score 0.37; CTD; 1 papers
- RB1: score 0.36; CTD; 1 papers
- TNFAIP8: score 0.36; CTD; 1 papers
- SLC39A4: score 0.36; CTD; 1 papers
- MIR148B: score 0.36; CTD; 1 papers
- MNX1-AS1: score 0.36; CTD; 1 papers
- ALOX5: score 0.35; CTD; 1 papers
- ARHGDIA: score 0.35; CTD; 1 papers
- ACE: score 0.35; CTD; 1 papers
- DPYD: score 0.35; CTD; 1 papers
- GJB1: score 0.35; CTD; 1 papers
- GPX2: score 0.35; CTD; 1 papers
- HSPA1A: score 0.35; CTD; 1 papers
- IBSP: score 0.35; CTD; 2 papers
- MTHFR: score 0.35; CTD; 1 papers
- MYLK: score 0.35; CTD; 2 papers
- PPIA: score 0.35; CTD; 1 papers
- MIR130A: score 0.35; CTD; 1 papers
- MIR99B: score 0.35; CTD; 1 papers
- MIR181D: score 0.35; CTD; 1 papers
- MIR532: score 0.35; CTD; 1 papers
- CSTA: score 0.34; CTD; 1 papers
- EPO: score 0.34; CTD; 1 papers
- ENPP2 (ectonucleotide pyrophosphatase/phosphodiesterase 2): score 0.34; CTD; 1 papers
- PML: score 0.34; CTD; 1 papers
- YWHAE: score 0.34; CTD; 1 papers
- EHMT2: score 0.34; CTD; 2 papers
- MIR181C: score 0.34; CTD; 1 papers
- MIR342: score 0.34; CTD; 1 papers
- AGTR1: score 0.33; CTD; 1 papers
- ANXA4: score 0.33; CTD; 1 papers
- EIF4A2: score 0.33; CTD; 1 papers
- FTL: score 0.33; CTD; 1 papers
- DEK: score 0.33; CTD; 1 papers
- ABCC4: score 0.33; CTD; 1 papers
- EML4: score 0.33; CTD; 2 papers
- MIR30E (microRNA 30e): score 0.33; CTD; 1 papers
- MIR20B: score 0.33; CTD; 1 papers
- MIR18B: score 0.33; CTD; 1 papers
- MIR638: score 0.33; CTD; 1 papers
- MIR885: score 0.33; CTD; 1 papers
- SCHLAP1: score 0.33; CTD; 1 papers
- DIO3: score 0.32; CTD; 1 papers
- DMD: score 0.32; CTD; 1 papers
- EPOR: score 0.32; CTD; 1 papers
- SERPINA1: score 0.32; CTD; 1 papers
- PIK3C2B: score 0.32; CTD; 1 papers
- NECTIN2: score 0.32; CTD; 1 papers
- SRSF1: score 0.32; CTD; 1 papers
- SREBF2: score 0.32; CTD; 1 papers
- TGIF1: score 0.32; CTD; 1 papers
- VIP: score 0.32; CTD; 1 papers
- PDE5A: score 0.32; CTD; 1 papers
- FADD: score 0.32; CTD; 1 papers
- ERP29 (endoplasmic reticulum protein 29): score 0.32; CTD; 1 papers
- TXNDC5 (thioredoxin domain containing 5): score 0.32; CTD; 1 papers
- CTU1: score 0.32; CTD; 1 papers
- MIR346: score 0.32; CTD; 2 papers
- MIR564: score 0.32; CTD; 1 papers
- ALDOA: score 0.31; CTD; 1 papers
- ERCC4 (ERCC excision repair 4, endonuclease catalytic subunit): score 0.31; CTD; 1 papers
- LECT2: score 0.31; CTD; 1 papers
- LLGL2: score 0.31; CTD; 1 papers
- OGN: score 0.31; CTD; 1 papers
- PMS2: score 0.31; CTD; 1 papers
- MAPK9: score 0.31; CTD; 1 papers
- TPM4: score 0.31; CTD; 1 papers
- XPC: score 0.31; CTD; 1 papers
- MMP24: score 0.31; CTD; 1 papers
- CIC: score 0.31; CTD; 1 papers
- LY96: score 0.31; CTD; 1 papers
- SLC7A11: score 0.31; CTD; 1 papers
- ELP3: score 0.31; CTD; 1 papers
- GPCPD1 (glycerophosphocholine phosphodiesterase 1): score 0.31; CTD; 1 papers
- E2F8 (E2F transcription factor 8): score 0.31; CTD; 1 papers
- MIR519C: score 0.31; CTD; 1 papers
- MIR595: score 0.31; CTD; 1 papers
- ADORA2B: score 0.30; CTD; 1 papers
- AGTR2: score 0.30; CTD; 1 papers
- TBCB: score 0.30; CTD; 1 papers
- EEF1B2: score 0.30; CTD; 2 papers
- EEF2: score 0.30; CTD; 1 papers
- HRH2: score 0.30; CTD; 1 papers
- NPPA: score 0.30; CTD; 1 papers
- UCHL3: score 0.30; CTD; 1 papers
- CDKL2: score 0.30; CTD; 1 papers
- TCL1B: score 0.30; CTD; 1 papers
- NAGK: score 0.30; CTD; 1 papers
- MED28: score 0.30; CTD; 1 papers
- NSUN6: score 0.30; CTD; 1 papers
- CTU2: score 0.30; CTD; 1 papers
